Relations of Homo sapiens H4C14 in curated interaction databases, through Pathway Commons (part 1 of 3)

H4C14 interacts with AAAS (BioGRID) [PMID 30804502]; AAR2 (BioGRID) [PMID 28515276]; AATF (BioGRID) [PMID 30804502, 31363146]; ABCC1 (BioGRID) [PMID 30804502]; ABCF2 (BioGRID) [PMID 30804502]; ABRAXAS1 (BioGRID) [PMID 30804502]; ACACB (IntAct/BioGRID) [PMID 28514442]; ACD (BioGRID) [PMID 30804502]; ACE (IntAct) [PMID 24502978]; ACE2 (BioGRID) [PMID 36057605]; ACIN1 (BioGRID) [PMID 30804502]; ACOT7 (IntAct) [PMID 24502978]; ACSBG1 (IntAct) [PMID 24502978]; ACSL3 (BioGRID) [PMID 30804502]; ACTA1 (BioGRID) [PMID 30804502]; ACTB (BioGRID) [PMID 30804502]; ACTG1 (BioGRID) [PMID 23160995, 30804502]; ACTL6A (BioGRID) [PMID 30804502]; ACTL8 (BioGRID) [PMID 30804502]; ACTN2 (IntAct/BioGRID) [PMID 25910212]; ACTR5 (IntAct/BioGRID) [PMID 27248496, 29643506, 30804502]; ACTR6 (BioGRID) [PMID 30804502]; ACTR8 (BioGRID) [PMID 27248496, 30804502]; ADAR (BioGRID) [PMID 30804502]; ADIPOQ (BIND) [PMID 15688037].
H4C14 interacts with ADNP (BioGRID) [PMID 30804502]; AFG1L (BIND) [PMID 15688035]; AFG2A (BioGRID) [PMID 30804502]; AFG2B (BioGRID) [PMID 30804502]; AFG3L2 (BioGRID) [PMID 30804502]; AGPAT2 (BioGRID) [PMID 30804502]; AGR2 (BioGRID) [PMID 30575818]; AHCTF1 (BioGRID) [PMID 30804502]; AHCYL1 (BioGRID) [PMID 35831314]; AHDC1 (BioGRID) [PMID 30804502]; AHNAK (BioGRID) [PMID 27248496, 30804502]; AHSA1 (IntAct) [PMID 24502978]; AIMP1 (BioGRID) [PMID 27248496]; AIMP2 (BioGRID) [PMID 30804502]; AKAP12 (BIND) [PMID 15688035]; AKAP8 (BioGRID) [PMID 30804502]; AKTIP (BioGRID) [PMID 27512140]; ALDH8A1 (BIND) [PMID 15688035]; ALYREF (BioGRID) [PMID 30804502]; ANAPC1 (BioGRID) [PMID 27248496, 30804502]; ANAPC10 (BioGRID) [PMID 30804502]; ANAPC15 (BioGRID) [PMID 30804502]; ANAPC16 (BioGRID) [PMID 30804502]; ANAPC2 (BioGRID) [PMID 30804502]; ANAPC5 (BioGRID) [PMID 30804502].
H4C14 interacts with ANAPC7 (BioGRID) [PMID 27248496, 30804502]; ANKRD11 (BioGRID) [PMID 30804502]; ANLN (BioGRID) [PMID 31586073]; ANP32A (BioGRID) [PMID 11163245, 15136563]; ANP32B (BioGRID) [PMID 18039846]; ANP32E (IntAct/BioGRID) [PMID 24463511, 27248496]; ANXA2 (BioGRID) [PMID 30804502]; AP2A1 (BioGRID) [PMID 30804502]; AP3B1 (BioGRID) [PMID 27248496]; APOBEC3C (BioGRID) [PMID 27248496]; APP (BioGRID) [PMID 21832049]; APTX (BioGRID) [PMID 30804502]; AR (BioGRID) [PMID 32814769]; ARAF (BioGRID) [PMID 29777862]; ARFIP1 (BioGRID) [PMID 22863883]; ARGLU1 (BioGRID) [PMID 30804502]; ARHGAP11A (BioGRID) [PMID 30804502]; ARHGAP24 (BioGRID) [PMID 36168627]; ARID1A (BioGRID) [PMID 27248496, 30804502]; ARID2 (BioGRID) [PMID 27248496]; ARID4A (BioGRID) [PMID 22247551, 30804502]; ARID4B (BioGRID) [PMID 30804502]; ARID5B (BioGRID) [PMID 30804502]; ARIH2 (BioGRID) [PMID 31253590]; ARL2 (BioGRID) [PMID 35844135].
H4C14 interacts with ARL6IP4 (BioGRID) [PMID 30804502]; ARL6IP6 (BioGRID) [PMID 30804502]; ARMC12 (BioGRID) [PMID 30026490]; ARNT (BioGRID) [PMID 30804502]; ARPC4 (BIND) [PMID 15688037]; ARRB1 (IntAct/BioGRID) [PMID 17620599]; ASB16 (BioGRID) [PMID 24337577]; ASB9 (BioGRID) [PMID 24337577]; ASF1A (BIND/IntAct/DIP/BioGRID) [PMID 15664198, 19862764, 20393127, 21724829, 22407294, 23075851 and 8 more]; ASF1B (IntAct/DIP/BioGRID) [PMID 20953179, 23075851, 24981860, 26167883, 28514442, 33961781 and 1 more]; ASH2L (BioGRID) [PMID 27248496, 30804502]; ASPH (BioGRID) [PMID 30804502]; ASXL1 (BioGRID) [PMID 36180891]; ASXL2 (BioGRID) [PMID 11742995, 17925393, 23431171, 26625199, 30804502, 36180891]; ASXL3 (BioGRID) [PMID 36180891]; ATAD2 (IntAct/BioGRID) [PMID 20855524, 24502978]; ATAD3A (BioGRID) [PMID 30804502]; ATAD5 (BioGRID) [PMID 27248496, 30804502]; ATF1 (BioGRID) [PMID 25192599, 30804502]; ATF2 (BioGRID) [PMID 30804502]; ATF3 (BioGRID) [PMID 30804502]; ATF7 (BioGRID) [PMID 30804502]; ATG5 (BioGRID) [PMID 33024031]; ATOH1 (IntAct) [PMID 25490446]; ATP1A1 (BioGRID) [PMID 27248496].
H4C14 interacts with ATP1A2 (IntAct/BioGRID) [PMID 28514442]; ATP1A4 (IntAct/BioGRID) [PMID 28514442]; ATP2A1 (IntAct/BioGRID) [PMID 28514442]; ATP2A2 (BioGRID) [PMID 30804502]; ATP5F1A (BioGRID) [PMID 30804502]; ATP5F1B (BioGRID) [PMID 30804502]; ATP5F1C (BioGRID) [PMID 30804502]; ATP5F1D (BioGRID) [PMID 30804502]; ATP5PD (BioGRID) [PMID 30804502]; ATP5PF (BioGRID) [PMID 30804502]; ATP5PO (BIND/BioGRID) [PMID 15345777, 30804502]; ATR (BioGRID) [PMID 30804502]; ATRX (IntAct/BioGRID) [PMID 23329831, 28514442, 30804502, 33961781]; ATXN7L2 (BioGRID) [PMID 30804502]; ATXN7L3 (BioGRID) [PMID 30804502]; AUP1 (BioGRID) [PMID 30804502]; AURKA (BioGRID) [PMID 30804502]; AURKB (BioGRID) [PMID 31586073]; BABAM1 (BioGRID) [PMID 30804502]; BABAM2 (BioGRID) [PMID 30804502]; BACH1 (BioGRID) [PMID 30804502]; BAG1 (BioGRID) [PMID 34428256]; BAG2 (BioGRID) [PMID 30804502]; BAGE3 (BIND) [PMID 15345777]; BANF1 (BioGRID) [PMID 30804502].
H4C14 interacts with BANP (BioGRID) [PMID 30804502]; BAP1 (BioGRID) [PMID 30804502, 35446349]; BARD1 (BioGRID) [PMID 30804502]; BASP1 (BioGRID) [PMID 27248496]; BAZ1A (BioGRID) [PMID 25533843, 27248496, 30804502]; BAZ1B (BioGRID) [PMID 30804502]; BAZ2A (BioGRID) [PMID 16085498, 30804502]; BAZ2B (BioGRID) [PMID 30804502]; BBX (BioGRID) [PMID 30804502]; BCAS2 (BioGRID) [PMID 30804502]; BCLAF1 (BioGRID) [PMID 30804502]; BCOR (BioGRID) [PMID 30804502]; BCORL1 (BioGRID) [PMID 30804502]; BEND3 (BioGRID) [PMID 30804502]; BHLHE40 (BioGRID) [PMID 30804502]; BIRC3 (BioGRID) [PMID 30948266]; BLM (BioGRID) [PMID 30804502]; BMAL1 (BioGRID) [PMID 30804502]; BMI1 (IntAct/BioGRID) [PMID 20601937, 24457600]; BPTF (IntAct/BioGRID) [PMID 21596426, 30804502]; BRCA1 (IntAct/BioGRID) [PMID 16628214, 30804502]; BRCC3 (BioGRID) [PMID 30804502]; BRD2 (BIND/IntAct/BioGRID) [PMID 14731392, 15688035, 17148447, 19766566, 20709061, 27248496 and 2 more]; BRD3 (BioGRID) [PMID 27248496, 30554943, 30804502]; BRD4 (IntAct/DIP/BioGRID) [PMID 12840145, 18500820, 19766566, 24361270, 24525235, 27248496 and 4 more].
H4C14 interacts with BRD7 (IntAct/BioGRID) [PMID 12489984, 27248496]; BRD8 (IntAct/BioGRID) [PMID 24463511, 30804502]; BRIX1 (BioGRID) [PMID 30804502]; BRMS1 (BioGRID) [PMID 30804502]; BRMS1L (BioGRID) [PMID 27248496, 30804502]; BRPF1 (IntAct) [PMID 25281266]; BRWD1 (BIND) [PMID 15345777]; BRWD3 (BioGRID) [PMID 31753913]; BTF3 (BioGRID) [PMID 33644029]; BTRC (BioGRID) [PMID 36199071]; BUB3 (BioGRID) [PMID 30804502]; BUD31 (BioGRID) [PMID 30804502]; C12orf43 (BioGRID) [PMID 30804502]; C14orf93 (BioGRID) [PMID 30804502]; C16orf87 (BioGRID) [PMID 30804502]; C17orf49 (BioGRID) [PMID 30804502]; C19orf53 (BioGRID) [PMID 30804502]; C1orf174 (BioGRID) [PMID 30804502]; C7orf50 (BioGRID) [PMID 30804502]; CABIN1 (BioGRID) [PMID 30804502]; CACNB3 (BIND) [PMID 15616580]; CACTIN (BioGRID) [PMID 30804502]; CAGE1 (BIND) [PMID 15688035]; CALM1 (BioGRID) [PMID 27248496, 30804502]; CALM2 (BioGRID) [PMID 27248496, 30804502].
H4C14 interacts with CALM3 (BioGRID) [PMID 27248496, 30804502]; CALR (BioGRID) [PMID 35831314]; CAMK2A (IntAct/BioGRID) [PMID 31980649]; CAMK2D (BioGRID) [PMID 27248496]; CAND1 (BioGRID) [PMID 21145461]; CARS1 (BioGRID) [PMID 22863883]; CASP8AP2 (BioGRID) [PMID 30804502]; CASZ1 (BioGRID) [PMID 30804502]; CBL (BioGRID) [PMID 36470425]; CBLL1 (BioGRID) [PMID 30804502]; CBX1 (IntAct/BioGRID) [PMID 21888893, 24981860, 27248496]; CBX2 (IntAct/BioGRID) [PMID 21282530]; CBX3 (IntAct/DIP/BioGRID) [PMID 14578449, 21531907, 21888893, 24981860, 27248496, 30804502]; CBX4 (BioGRID) [PMID 21282530, 30804502]; CBX5 (IntAct/DIP/BioGRID) [PMID 11336697, 15306854, 18404153, 21531907, 21888893, 24981860 and 3 more]; CBX6 (IntAct) [PMID 21282530]; CBX7 (BioGRID) [PMID 16537902]; CBX8 (IntAct/DIP/BioGRID) [PMID 21282530, 21531907, 30804502]; CCAR1 (BioGRID) [PMID 30804502]; CCAT1 (BioGRID) [PMID 34431227]; CCDC12 (BioGRID) [PMID 30804502]; CCDC14 (BIND) [PMID 15688037]; CCDC8 (BioGRID) [PMID 24711643]; CCDC86 (BioGRID) [PMID 27248496, 30804502]; CCN2 (BIND) [PMID 15688035].
H4C14 interacts with CCNA2 (BIND) [PMID 15616580]; CCNB2 (BioGRID) [PMID 30804502]; CCND2 (BIND) [PMID 15616580]; CCNF (BioGRID) [PMID 33729478, 36114006]; CCT2 (BioGRID) [PMID 27248496]; CD247 (IntAct) [PMID 24502978]; CD2BP2 (BioGRID) [PMID 30804502]; CDAN1 (BioGRID) [PMID 24981860]; CDC16 (BioGRID) [PMID 27248496, 30804502]; CDC23 (BioGRID) [PMID 27248496, 30804502]; CDC26 (BioGRID) [PMID 30804502]; CDC27 (BioGRID) [PMID 30804502]; CDC40 (BioGRID) [PMID 30804502]; CDC5L (BioGRID) [PMID 30804502]; CDC6 (BioGRID) [PMID 30804502]; CDC73 (BioGRID) [PMID 30804502]; CDCA2 (BioGRID) [PMID 30804502]; CDCA3 (BIND) [PMID 15616580]; CDCA5 (BioGRID) [PMID 30804502]; CDCA7L (BioGRID) [PMID 30804502]; CDK1 (BioGRID) [PMID 21840486]; CDK13 (BioGRID) [PMID 30804502]; CDK2 (BioGRID) [PMID 21840486]; CDK2AP1 (BioGRID) [PMID 30804502]; CDK4 (BIND) [PMID 15616580].
H4C14 interacts with CDK5RAP2 (BioGRID) [PMID 29162697]; CDK7 (BioGRID) [PMID 36042349]; CDK9 (BioGRID) [PMID 26209609]; CDKAL1 (BioGRID) [PMID 30804502]; CDKN1A (BIND) [PMID 15688035, 15710329, 15765097]; CDKN1B (BIND) [PMID 15616580]; CDY2A (IntAct/BioGRID) [PMID 24981860]; CDY2B (IntAct/BioGRID) [PMID 24981860]; CDYL (BioGRID) [PMID 30804502]; CEBPA (BioGRID) [PMID 30804502]; CEBPB (BioGRID) [PMID 30804502]; CEBPD (BioGRID) [PMID 30804502]; CEBPG (BioGRID) [PMID 30804502]; CEBPZ (BioGRID) [PMID 30804502]; CELF1 (BioGRID) [PMID 27248496, 30804502]; CENPA (IntAct/DIP/BioGRID) [PMID 15009096, 16622419, 19410544, 20080577, 20739937, 21478274 and 5 more]; CENPE (BIND) [PMID 15616580]; CENPF (BioGRID) [PMID 30804502]; CENPQ (IntAct/BioGRID) [PMID 26496610]; CENPS (BioGRID) [PMID 30804502]; CENPV (BioGRID) [PMID 30804502]; CENPX (BioGRID) [PMID 30804502]; CEP250 (BioGRID) [PMID 23443559]; CEP290 (BioGRID) [PMID 30804502]; CEP57 (BioGRID) [PMID 23443559].
H4C14 interacts with CERS2 (BioGRID) [PMID 30804502]; CETN2 (BioGRID) [PMID 27248496, 30804502]; CFAP298 (BIND) [PMID 15345777]; CFAP300 (IntAct/BioGRID) [PMID 30021884]; CFLAR (IntAct) [PMID 24502978]; CFTR (IntAct) [PMID 29924966, 36012204]; CGAS (BIND) [PMID 15688035]; CHAF1A (IntAct/BioGRID) [PMID 21724829, 22228774, 24981860, 28514442, 30804502, 33961781 and 1 more]; CHAF1B (IntAct/BioGRID) [PMID 21724829, 24981860, 28514442, 30804502, 33961781, 35831314]; CHAMP1 (IntAct/BioGRID) [PMID 24981860, 27248496, 30804502]; CHCHD1 (BioGRID) [PMID 32877691]; CHD1L (BioGRID) [PMID 30804502]; CHD2 (BioGRID) [PMID 30804502]; CHD3 (BioGRID) [PMID 27248496, 28977666, 30804502]; CHD4 (BioGRID) [PMID 28977666, 30804502, 32251276, 32744500]; CHD6 (BioGRID) [PMID 30804502]; CHD7 (BioGRID) [PMID 27248496, 30804502]; CHD8 (BioGRID) [PMID 27248496]; CHD9 (BioGRID) [PMID 27248496]; CHERP (BioGRID) [PMID 30804502]; CHMP4B (BioGRID) [PMID 31586073]; CHRAC1 (BioGRID) [PMID 30804502]; CHTOP (BioGRID) [PMID 30804502]; CIC (BioGRID) [PMID 29844126, 30804502]; CIITA (BIND) [PMID 15502823].
H4C14 interacts with CIT (BioGRID) [PMID 31586073]; CITED2 (BIND) [PMID 15688035]; CIZ1 (BioGRID) [PMID 30804502]; CKAP2 (BioGRID) [PMID 30804502]; CKAP4 (BioGRID) [PMID 30804502, 34079125]; CKAP5 (BioGRID) [PMID 30804502]; CLASP2 (BIND) [PMID 15688037]; CLASRP (BioGRID) [PMID 30804502]; CLN6 (BioGRID) [PMID 30804502]; CLOCK (BioGRID) [PMID 30804502]; CLU (BIND) [PMID 15765097]; CMAS (BioGRID) [PMID 30804502]; CMTR1 (BioGRID) [PMID 30320910]; CNGB3 (BIND) [PMID 15765097]; CNOT1 (BioGRID) [PMID 27248496]; CNR1 (BIND) [PMID 15688035]; COIL (BioGRID) [PMID 30804502]; COL23A1 (IntAct/BioGRID) [PMID 30021884]; COPA (BioGRID) [PMID 30804502]; COPB1 (BioGRID) [PMID 27248496]; COPE (BioGRID) [PMID 27248496]; COPRS (IntAct/BioGRID) [PMID 18404153]; COPS2 (BioGRID) [PMID 17339334]; COPS5 (BioGRID) [PMID 21145461]; COX5A (BioGRID) [PMID 30804502].
H4C14 interacts with CPSF1 (BioGRID) [PMID 30804502]; CPSF2 (BioGRID) [PMID 27248496, 30804502]; CPSF3 (BioGRID) [PMID 30804502]; CPSF4 (BioGRID) [PMID 30804502]; CPSF7 (BioGRID) [PMID 30804502]; CPT1A (BioGRID) [PMID 30804502]; CRB2 (BioGRID) [PMID 17190600]; CREB1 (BioGRID) [PMID 30804502]; CREB3L2 (BioGRID) [PMID 30804502]; CREBBP (IntAct/DIP/BioGRID) [PMID 10097092, 11163245, 12566391, 12665567, 14720327, 15005629 and 4 more]; CREM (BioGRID) [PMID 30804502]; CRY1 (IntAct) [PMID 23133559]; CRYZL1 (BIND) [PMID 15345777]; CSE1L (BioGRID) [PMID 27248496]; CSTF2 (BioGRID) [PMID 30804502]; CTAG2 (BIND) [PMID 15765097]; CTBP1 (IntAct) [PMID 31041561]; CTCF (BioGRID) [PMID 30804502]; CTDP1 (BioGRID) [PMID 35831314]; CTDSPL (BIND) [PMID 15688037]; CTDSPL2 (BioGRID) [PMID 30804502]; CTNNB1 (BioGRID) [PMID 27684187]; CTNNBL1 (BioGRID) [PMID 21385873]; CTR9 (BioGRID) [PMID 30804502]; CUL1 (BioGRID) [PMID 22863883, 30804502].
H4C14 interacts with CUL2 (BioGRID) [PMID 21145461]; CUL3 (BioGRID) [PMID 21145461, 35563538]; CUL4A (BioGRID) [PMID 30804502]; CUL4B (BioGRID) [PMID 28225217]; CUL5 (BioGRID) [PMID 21145461]; CUL7 (BioGRID) [PMID 24711643]; CUL9 (BioGRID) [PMID 33705438]; CUX1 (BioGRID) [PMID 27248496, 30804502]; CWC15 (BioGRID) [PMID 30804502]; CXCL10 (BIND) [PMID 15616580]; CXCL8 (BIND) [PMID 15616580]; CXXC1 (BioGRID) [PMID 18082152, 30804502]; CXXC5 (BioGRID) [PMID 30804502]; CYLD (BioGRID) [PMID 27591049]; CYP17A1 (IntAct) [PMID 22927646]; DAG1 (IntAct) [PMID 30914516]; DAXX (IntAct/DIP/BioGRID) [PMID 12140263, 19862764, 21724829, 23075851, 23142979, 24981860 and 6 more]; DBN1 (BioGRID) [PMID 27248496]; DCLRE1A (BioGRID) [PMID 30804502]; DCLRE1B (BioGRID) [PMID 30804502]; DCN (BIND) [PMID 15616580]; DCTN1 (BioGRID) [PMID 27248496]; DDA1 (BioGRID) [PMID 37689310]; DDB1 (IntAct/BioGRID) [PMID 27248496, 30804502, 31142837]; DDB2 (IntAct/BioGRID) [PMID 27248496, 30804502, 31142837].
H4C14 interacts with DDOST (BioGRID) [PMID 30804502]; DDRGK1 (BioGRID) [PMID 32807901]; DDX1 (BioGRID) [PMID 27248496]; DDX11 (BIND) [PMID 15616580]; DDX17 (BioGRID) [PMID 30804502]; DDX18 (BioGRID) [PMID 30804502]; DDX21 (BioGRID) [PMID 30804502]; DDX23 (BioGRID) [PMID 30804502]; DDX24 (BioGRID) [PMID 27248496, 30804502, 35864588]; DDX39B (BioGRID) [PMID 30804502]; DDX3X (IntAct/BioGRID) [PMID 22810585, 30804502]; DDX41 (BioGRID) [PMID 30804502]; DDX42 (BioGRID) [PMID 30804502]; DDX46 (BioGRID) [PMID 30804502]; DDX47 (BioGRID) [PMID 30804502]; DDX5 (BioGRID) [PMID 30804502]; DDX50 (BioGRID) [PMID 30804502]; DDX51 (BioGRID) [PMID 30804502]; DDX52 (BioGRID) [PMID 27248496, 30804502]; DDX54 (BioGRID) [PMID 30804502]; DDX56 (BioGRID) [PMID 30804502]; DEAF1 (BioGRID) [PMID 30804502]; DEK (IntAct/BioGRID) [PMID 12140263, 16696975, 30804502]; DENND3 (IntAct/BioGRID) [PMID 30021884]; DENND6A (BioGRID) [PMID 34079125].
H4C14 interacts with DENR (BioGRID) [PMID 27248496]; DERL1 (BioGRID) [PMID 28137758, 30804502]; DHCR24 (BioGRID) [PMID 30804502]; DHFR2 (BioGRID) [PMID 34079125]; DHX15 (BioGRID) [PMID 30804502]; DHX33 (BioGRID) [PMID 30804502]; DHX38 (BioGRID) [PMID 30804502]; DHX8 (BioGRID) [PMID 30804502]; DHX9 (IntAct/BioGRID) [PMID 24502978, 27248496, 30804502]; DIDO1 (BioGRID) [PMID 30804502]; DKC1 (BioGRID) [PMID 27248496, 30804502]; DLGAP5 (BioGRID) [PMID 30804502]; DMAP1 (IntAct/BioGRID) [PMID 24463511, 30804502]; DNAJA1 (BioGRID) [PMID 27248496, 30804502]; DNAJA2 (IntAct/BioGRID) [PMID 19862764, 27248496, 30804502]; DNAJA3 (BioGRID) [PMID 30804502]; DNAJC1 (BioGRID) [PMID 30804502]; DNAJC19 (BioGRID) [PMID 30804502]; DNAJC28 (BIND) [PMID 15345777]; DNAJC9 (BioGRID) [PMID 19862764, 27248496, 30804502, 33957083, 35271311]; DNASE1L3 (IntAct) [PMID 24502978]; DNHD1 (IntAct) [PMID 24502978]; DNM2 (BioGRID) [PMID 27248496]; DNMT1 (IntAct/BioGRID) [PMID 30021884, 30804502]; DNMT3L (BioGRID) [PMID 17687327].
H4C14 interacts with DNTTIP1 (BioGRID) [PMID 30804502]; DNTTIP2 (BioGRID) [PMID 12786946, 30804502]; DOCK5 (BioGRID) [PMID 30804502]; DPF2 (BioGRID) [PMID 28533407, 29429572]; DPF3 (IntAct) [PMID 18765789]; DPM1 (BioGRID) [PMID 30804502]; DPY30 (BioGRID) [PMID 27248496, 30804502]; DR1 (BioGRID) [PMID 30804502]; DSCAM (BIND) [PMID 15345777]; DSP (BioGRID) [PMID 30804502]; DST (BioGRID) [PMID 30804502]; DTX2 (IntAct/BioGRID) [PMID 30021884]; DTX3L (BioGRID) [PMID 19818714]; DYNC1I2 (BioGRID) [PMID 27248496]; DYNLL1 (BioGRID) [PMID 30804502]; DYRK1A (BioGRID) [PMID 10644696]; E2F6 (BioGRID) [PMID 30804502]; E4F1 (BioGRID) [PMID 30804502]; EBAG9 (BIND) [PMID 15765097]; EBNA1BP2 (BioGRID) [PMID 30804502]; ECT2 (BioGRID) [PMID 31586073]; EDC4 (BioGRID) [PMID 27248496]; EEA1 (BioGRID) [PMID 27248496]; EED (BioGRID) [PMID 24457600, 30804502]; EEF1A1 (BIND) [PMID 15688035].
H4C14 interacts with EEF1E1 (BioGRID) [PMID 30804502]; EEF1G (IntAct) [PMID 24502978]; EFTUD2 (BioGRID) [PMID 28515276, 30804502]; EGFR (IntAct) [PMID 24189400]; EHMT1 (BioGRID) [PMID 30804502, 33961781]; EHMT2 (BioGRID) [PMID 30804502, 33961781]; EI24 (BioGRID) [PMID 30804502]; EID1 (BioGRID) [PMID 11964378]; EIF3E (BioGRID) [PMID 27248496]; EIF3L (BioGRID) [PMID 35831314]; EIF4A3 (IntAct/BioGRID) [PMID 23084401, 27248496, 30804502]; EIF4B (BioGRID) [PMID 29228324]; EIF4G2 (BioGRID) [PMID 30804502]; EIF5A (IntAct) [PMID 24502978]; EIF6 (BioGRID) [PMID 30804502]; ELAVL1 (BioGRID) [PMID 30804502]; ELF2 (BioGRID) [PMID 30804502]; ELF4 (BioGRID) [PMID 30804502]; ELK4 (IntAct/BioGRID) [PMID 31980649]; ELOB (BioGRID) [PMID 30804502]; ELOC (BioGRID) [PMID 30804502]; ELOVL1 (BioGRID) [PMID 30804502]; ELP3 (BioGRID) [PMID 11818576]; EMD (BioGRID) [PMID 30804502]; EME1 (BioGRID) [PMID 30804502].
H4C14 interacts with EMSY (BioGRID) [PMID 30804502]; EMX2 (IntAct/BioGRID) [PMID 30021884]; ENO2 (BIND) [PMID 15616580]; ENPP2 (BIND) [PMID 15765097]; ENY2 (BioGRID) [PMID 30804502]; EP300 (BIND/BioGRID) [PMID 8945521, 10607594, 11163245, 11689053, 11689448, 11691934 and 33 more]; EP400 (IntAct/BioGRID) [PMID 24463511, 27248496, 30804502]; EPB41L2 (BioGRID) [PMID 27248496]; EPC1 (IntAct/BioGRID) [PMID 24463511, 30804502]; EPC2 (IntAct/BioGRID) [PMID 24463511, 30804502]; EPHA3 (BIND) [PMID 15688037]; EPN1 (BioGRID) [PMID 35271311]; EPOP (BioGRID) [PMID 30804502]; EPPK1 (BioGRID) [PMID 27248496]; EPRS1 (BioGRID) [PMID 27248496, 30804502]; EPS15 (BioGRID) [PMID 19380743]; ERC1 (BIND) [PMID 15616580]; ERCC6 (BioGRID) [PMID 11003660]; ERF (BioGRID) [PMID 30804502]; ERH (BioGRID) [PMID 27248496, 30804502]; ESCO1 (BioGRID) [PMID 30804502]; ESR2 (IntAct/BioGRID) [PMID 21182203, 21951318]; ESYT2 (BioGRID) [PMID 30804502]; ETAA1 (IntAct/BioGRID) [PMID 26496610]; EVA1C (BIND) [PMID 15345777].
H4C14 interacts with EWSR1 (IntAct/BioGRID) [PMID 24502978, 30804502]; EXO1 (BioGRID) [PMID 30804502, 32966758]; EXOC2 (BioGRID) [PMID 27248496]; EXOC3 (BioGRID) [PMID 27248496]; EXOC4 (BioGRID) [PMID 27248496]; EXOC7 (BioGRID) [PMID 27248496]; EXOSC1 (BioGRID) [PMID 30804502]; EXOSC10 (BioGRID) [PMID 30804502]; EXOSC2 (BioGRID) [PMID 30804502]; EXOSC3 (BioGRID) [PMID 30804502]; EXOSC4 (BioGRID) [PMID 30804502]; EXOSC6 (BioGRID) [PMID 30804502]; EXT1 (BIND) [PMID 15765097]; EYA4 (BioGRID) [PMID 30804502]; EZH2 (BioGRID) [PMID 24457600, 27248496, 30804502, 36517590]; EZR (BIND) [PMID 15688035]; FA2H (BioGRID) [PMID 30804502]; FAAP24 (BioGRID) [PMID 30804502]; FADS1 (BioGRID) [PMID 30804502]; FAF1 (BioGRID) [PMID 22863883]; FANCA (BioGRID) [PMID 30804502]; FANCD2 (BioGRID) [PMID 22828868, 31180492]; FANCM (BioGRID) [PMID 30804502]; FAU (BioGRID) [PMID 30804502]; FBL (BioGRID) [PMID 27248496, 30804502].
H4C14 interacts with FBP1 (BioGRID) [PMID 32041737]; FBXL6 (BioGRID) [PMID 30804502]; FBXO11 (BioGRID) [PMID 30804502]; FBXO28 (BioGRID) [PMID 30804502]; FBXO6 (BioGRID) [PMID 22268729]; FBXO8 (BIND) [PMID 15616580]; FBXW7 (BioGRID) [PMID 33658012]; FEN1 (DIP) [PMID 26751069]; FGF2 (BIND) [PMID 15616580]; FGFR1 (BIND) [PMID 15765097]; FH (IntAct/DIP/BioGRID) [PMID 26237645]; FHIT (BIND) [PMID 15688037]; FHL2 (BioGRID) [PMID 30804502]; FIP1L1 (BioGRID) [PMID 30804502]; FIZ1 (BioGRID) [PMID 30804502]; FKBP11 (BioGRID) [PMID 30804502]; FKBP14 (IntAct/BioGRID) [PMID 19862764]; FLYWCH1 (BioGRID) [PMID 30804502]; FMR1 (BioGRID) [PMID 30804502]; FN1 (BioGRID) [PMID 19738201]; FNBP4 (BioGRID) [PMID 30804502]; FNDC3A (BioGRID) [PMID 32963011]; FOLR1 (BioGRID) [PMID 34185411]; FOS (BioGRID) [PMID 30804502]; FOSL1 (BioGRID) [PMID 30804502].
H4C14 interacts with FOSL2 (BioGRID) [PMID 30804502]; FOXC1 (BioGRID) [PMID 30804502]; FOXK1 (BioGRID) [PMID 30804502]; FOXK2 (BioGRID) [PMID 30804502]; FOXL2 (BioGRID) [PMID 30804502]; FOXO1 (BioGRID) [PMID 36964488]; FOXO3 (BIND) [PMID 15688035]; FOXP4 (BIND) [PMID 15688035]; FRG1 (BioGRID) [PMID 30804502]; FTSJ3 (BioGRID) [PMID 30804502]; FUBP3 (BioGRID) [PMID 30804502]; FUS (IntAct/BioGRID) [PMID 25192599, 27460707, 30804502]; FYTTD1 (BioGRID) [PMID 30804502]; G2E3 (BioGRID) [PMID 30804502]; GABARAP (IntAct) [PMID 20562859]; GABARAPL1 (IntAct) [PMID 20562859]; GABARAPL2 (IntAct) [PMID 20562859]; GAP43 (BIND/BioGRID) [PMID 15688037, 33961781]; GAPDH (BIND/IntAct) [PMID 15616580, 25417112]; GAR1 (BioGRID) [PMID 30804502]; GARS1 (BioGRID) [PMID 22863883]; GART (BIND) [PMID 15345777]; GATA2 (BioGRID) [PMID 30804502]; GATA6 (BioGRID) [PMID 30804502]; GATAD1 (BioGRID) [PMID 30804502].
H4C14 interacts with GATAD2A (BioGRID) [PMID 16415179, 30804502]; GATAD2B (BioGRID) [PMID 16415179, 30804502]; GCG (BioGRID) [PMID 30713523]; GET1 (BIND) [PMID 15345777]; GFPT1 (BioGRID) [PMID 22863883]; GJA1 (BIND) [PMID 15688035]; GJB1 (BIND) [PMID 15616580]; GLDC (BioGRID) [PMID 34244482]; GLI1 (IntAct) [PMID 25490446]; GLYR1 (BioGRID) [PMID 30804502]; GNAS (BioGRID) [PMID 33961781]; GNB2 (BioGRID) [PMID 23326349]; GNL3 (BioGRID) [PMID 30804502]; GOSR1 (BioGRID) [PMID 30804502]; GPATCH1 (BioGRID) [PMID 30804502]; GPATCH4 (BioGRID) [PMID 30804502]; GPATCH8 (BioGRID) [PMID 30804502]; GPS2 (BioGRID) [PMID 30804502]; GRB2 (IntAct/BioGRID) [PMID 12577067, 19380743, 31980649]; GRWD1 (BioGRID) [PMID 30804502]; GSG1 (BIND) [PMID 15616580]; GSK3A (IntAct/BioGRID) [PMID 30824926]; GSK3B (IntAct/BioGRID) [PMID 30824926]; GSTP1 (BIND) [PMID 15765097]; GTF2E2 (BIND) [PMID 15765097].
H4C14 interacts with GTF2I (BioGRID) [PMID 27248496, 30804502]; GTF2IRD1 (BioGRID) [PMID 30804502]; GTF3C1 (BioGRID) [PMID 27248496, 30804502]; GTF3C2 (BioGRID) [PMID 30804502]; GTF3C3 (BioGRID) [PMID 27248496]; GTF3C4 (BioGRID) [PMID 27248496, 30804502]; GTF3C5 (BioGRID) [PMID 30804502]; GTPBP4 (BioGRID) [PMID 30804502]; H1-0 (BioGRID) [PMID 30804502, 35271311]; H1-1 (IntAct/BioGRID) [PMID 30021884]; H1-10 (BioGRID) [PMID 30804502]; H1-2 (IntAct/BioGRID) [PMID 27248496, 30021884, 30804502]; H1-4 (IntAct/BioGRID) [PMID 17540172, 30804502]; H1-5 (IntAct/BioGRID) [PMID 30021884, 30804502]; H1-6 (BioGRID) [PMID 30804502]; H2AC1 (IntAct) [PMID 27992841]; H2AC11 (IntAct/BioGRID) [PMID 24463511, 33961781]; H2AC12 (IntAct/DIP) [PMID 26237645, 30021884]; H2AC13 (IntAct/BioGRID) [PMID 24463511, 33961781]; H2AC14 (IntAct/BioGRID) [PMID 30021884]; H2AC15 (IntAct/BioGRID) [PMID 24463511, 33961781]; H2AC16 (IntAct/BioGRID) [PMID 24463511, 33961781]; H2AC17 (IntAct/BioGRID) [PMID 24463511, 33961781]; H2AC18 (BioGRID) [PMID 27248496]; H2AC19 (BioGRID) [PMID 27248496].
H4C14 interacts with H2AC20 (BioGRID) [PMID 8598932, 14578449, 22467210, 33961781]; H2AC21 (IntAct/BioGRID) [PMID 27248496, 30021884, 33961781]; H2AC25 (BioGRID) [PMID 30804502]; H2AC4 (IntAct/DIP/BioGRID) [PMID 20498094, 21743476, 27248496, 29643506, 30021884, 30287617 and 3 more]; H2AC6 (BIND) [PMID 15688035]; H2AC7 (IntAct/BioGRID) [PMID 27992841, 30804502]; H2AC8 (IntAct/DIP/BioGRID) [PMID 20498094, 21743476, 27248496, 29643506, 30021884, 30287617 and 3 more]; H2AX (IntAct/BioGRID) [PMID 16522924, 18285460, 20000738, 20224553, 24981860, 26095369 and 5 more]; H2AZ1 (BIND/IntAct/DIP/BioGRID) [PMID 11101893, 22493515, 24463511, 26237645, 27248496, 35271311]; H2AZ2 (IntAct/BioGRID) [PMID 24502978, 30804502]; H2BC1 (IntAct) [PMID 27992841]; H2BC10 (IntAct/DIP/BioGRID) [PMID 24463511, 26237645, 27992841, 34079125]; H2BC11 (BIND/IntAct/DIP/BioGRID) [PMID 15688035, 20498094, 21743476, 24981860, 27248496, 29643506 and 3 more]; H2BC12 (BioGRID) [PMID 27248496, 30804502]; H2BC12L (IntAct/BioGRID) [PMID 30021884]; H2BC13 (BIND/IntAct/BioGRID) [PMID 15688035, 30021884]; H2BC14 (IntAct/BioGRID) [PMID 30021884, 30804502, 35831314]; H2BC15 (BioGRID) [PMID 30804502]; H2BC17 (BioGRID) [PMID 27248496, 33961781]; H2BC18 (IntAct/BioGRID) [PMID 30021884]; H2BC20P (IntAct/BioGRID) [PMID 30021884]; H2BC21 (IntAct/BioGRID) [PMID 14578449, 30021884, 35271311]; H2BC3 (DIP/BioGRID) [PMID 25533843, 26237645, 27248496, 35938192]; H2BC4 (IntAct/DIP/BioGRID) [PMID 24463511, 26237645, 27992841, 34079125]; H2BC5 (IntAct/BioGRID) [PMID 27248496, 30021884, 30804502, 33961781].
H4C14 interacts with H2BC6 (IntAct/DIP/BioGRID) [PMID 24463511, 26237645, 27992841, 34079125]; H2BC7 (IntAct/DIP/BioGRID) [PMID 24463511, 26237645, 27992841, 34079125]; H2BC8 (IntAct/DIP/BioGRID) [PMID 24463511, 26237645, 27992841, 34079125]; H2BC9 (IntAct/BioGRID) [PMID 30021884, 30804502]; H3-3A (IntAct/DIP/BioGRID) [PMID 14718166, 21596426, 21724829, 23075851, 23142979, 24183680 and 8 more]; H3-3B (IntAct/DIP/BioGRID) [PMID 14718166, 21596426, 21724829, 23075851, 23142979, 24183680 and 8 more]; H3-4 (IntAct/DIP/BioGRID) [PMID 20498094, 20953179, 30021884]; H3-7 (BioGRID) [PMID 30021884, 33961781]; H3C1 (IntAct/DIP/BioGRID) [PMID 8598932, 12079350, 14578449, 14718166, 16622419, 18571423 and 25 more]; H3C10 (IntAct/DIP/BioGRID) [PMID 8598932, 12079350, 14578449, 14718166, 16622419, 18571423 and 25 more]; H3C11 (IntAct/DIP/BioGRID) [PMID 8598932, 12079350, 14578449, 14718166, 16622419, 18571423 and 25 more]; H3C12 (IntAct/DIP/BioGRID) [PMID 8598932, 12079350, 14578449, 14718166, 16622419, 18571423 and 25 more]; H3C13 (IntAct/DIP/BioGRID) [PMID 21596426, 23075851, 26167883, 27248496, 29104064, 30021884 and 1 more]; H3C14 (IntAct/DIP/BioGRID) [PMID 21596426, 23075851, 26167883, 27248496, 29104064, 30021884 and 1 more]; H3C15 (IntAct/DIP/BioGRID) [PMID 21596426, 23075851, 26167883, 27248496, 29104064, 30021884 and 1 more]; H3C2 (IntAct/DIP/BioGRID) [PMID 8598932, 12079350, 14578449, 14718166, 16622419, 18571423 and 25 more]; H3C3 (IntAct/DIP/BioGRID) [PMID 8598932, 12079350, 14578449, 14718166, 16622419, 18571423 and 25 more]; H3C4 (IntAct/DIP/BioGRID) [PMID 8598932, 12079350, 14578449, 14718166, 16622419, 18571423 and 25 more]; H3C6 (IntAct/DIP/BioGRID) [PMID 8598932, 12079350, 14578449, 14718166, 16622419, 18571423 and 25 more]; H3C7 (IntAct/DIP/BioGRID) [PMID 8598932, 12079350, 14578449, 14718166, 16622419, 18571423 and 25 more]; H3C8 (IntAct/DIP/BioGRID) [PMID 8598932, 12079350, 14578449, 14718166, 16622419, 18571423 and 25 more]; HADHA (BioGRID) [PMID 27248496, 30804502]; HADHB (BioGRID) [PMID 30804502]; HAT1 (IntAct/DIP/BioGRID) [PMID 9427644, 19862764, 22228774, 22615379, 28514442, 29104064 and 2 more]; HCFC1 (BioGRID) [PMID 30804502].
H4C14 interacts with HCFC2 (BioGRID) [PMID 30804502]; HDAC1 (IntAct/DIP/BioGRID) [PMID 10220385, 14578449, 21531907, 21983900, 24722339, 26496610 and 2 more]; HDAC2 (IntAct/DIP/BioGRID) [PMID 12140263, 12626569, 21531907, 24722339, 30804502, 35271311]; HDAC3 (BioGRID) [PMID 15832170, 24722339, 30804502]; HDAC4 (IntAct) [PMID 10220385]; HDAC5 (IntAct/BioGRID) [PMID 10220385, 21081666]; HDAC6 (IntAct/BioGRID) [PMID 10220385, 21090589, 35676659]; HDAC7 (BIND) [PMID 15616580]; HDAC8 (BioGRID) [PMID 10926844, 21499270]; HDAC9 (BioGRID) [PMID 12590135]; HDGF (IntAct/BioGRID) [PMID 21907836]; HDGFL2 (BioGRID) [PMID 30804502]; HEATR1 (BioGRID) [PMID 30804502]; HELLS (BioGRID) [PMID 30804502]; HELQ (IntAct/BioGRID) [PMID 24981860]; HERPUD1 (BIND) [PMID 15765097]; HERPUD2 (BioGRID) [PMID 20943666]; HES5 (IntAct) [PMID 25490446]; HES7 (BioGRID) [PMID 30804502]; HESX1 (BIND) [PMID 15688037]; HEXIM1 (BioGRID) [PMID 29845934]; HEY1 (BIND) [PMID 15765097]; HIF1A (BioGRID) [PMID 27320910, 30804502]; HIGD1A (BioGRID) [PMID 30804502]; HIRA (BioGRID) [PMID 21724829, 30804502, 33961781].